GO term: delta7-sterol 5(6)-desaturase activity
Species: Saccharomyces cerevisiae S288C
Database: Gene Ontology annotations
Description: Catalysis of the reaction: a Delta(7)-sterol + 2 Fe(II)-[cytochrome b5] + O2 + 2 H+ = a Delta(5),Delta(7)-sterol + 2 Fe(III)-[cytochrome b5] + 2 H2O.
Identifier: GO:0050046
Synonyms: lathosterol oxidase activity
Parent terms: is a sterol desaturase activity
Aspect: molecular function
Evidence codes: IBA biological aspect of ancestor; IEA electronic annotation; RCA reviewed computational analysis

Genes annotated directly (1):
- ERG3 (C-5 sterol desaturase): enables, IEA; IBA; RCA (part of ergosterol biosynthetic process; occurs in cytosol; has input hydron; has input dioxygen; has input 9xi-episterol); RCA (part of ergosterol biosynthetic process; occurs in cytosol; has input hydron; has input dioxygen; has input chemical entity)
